Organism: Homo sapiens
Source: Enrichr library Rummagene signatures
Set type: gene sets mined from supplementary tables of open-access papers
Resource: https://rummagene.com/

Labelled down (110):
- CCL3L1 (C-C motif chemokine ligand 3 like 1)
- P2RX4 (purinergic receptor P2X 4)
- H4C2 (H4 clustered histone 2)
- PLXNC1 (plexin C1)
- PMEPA1 (prostate transmembrane protein, androgen induced 1)
- MXD1 (MAX dimerization protein 1)
- PTGS2 (prostaglandin-endoperoxide synthase 2)
- STAT5A (signal transducer and activator of transcription 5A)
- TFEC (transcription factor EC)
- CASP4 (caspase 4)
- KDM6B (lysine demethylase 6B)
- CLIC4 (CLIC family member 4)
- HIVEP1 (HIVEP zinc finger 1)
- TCFL5 (transcription factor like 5)
- H4C11 (H4 clustered histone 11)
- BID (BH3 interacting domain death agonist)
- CD55 (CD55 molecule (Cromer blood group))
- H4C8 (H4 clustered histone 8)
- IL1B (interleukin 1 beta)
- PPIF (peptidylprolyl isomerase F)
- STARD10 (StAR related lipid transfer domain containing 10)
- EBI3 (Epstein-Barr virus induced 3)
- H4C4 (H4 clustered histone 4)
- CXCL3 (C-X-C motif chemokine ligand 3)
- MAP3K8 (mitogen-activated protein kinase kinase kinase 8)
- CLEC4E (C-type lectin domain family 4 member E)
- CCL20 (C-C motif chemokine ligand 20)
- KLF10 (KLF transcription factor 10)
- SERPINA1 (serpin family A member 1)
- PDE4B (phosphodiesterase 4B)
- HIF1A (hypoxia inducible factor 1 subunit alpha)
- NBN (nibrin)
- KCNJ2 (potassium inwardly rectifying channel subfamily J member 2)
- NFKB1 (nuclear factor kappa B subunit 1)
- DRAM1 (DNA damage regulated autophagy modulator 1)
- H4C9 (H4 clustered histone 9)
- IL2RA (interleukin 2 receptor subunit alpha)
- CCL4L2 (C-C motif chemokine ligand 4 like 2)
- PLK3 (polo like kinase 3)
- TMEM88 (transmembrane protein 88)
- RASGEF1B (RasGEF domain family member 1B)
- BIRC3 (baculoviral IAP repeat containing 3)
- SIGLEC5 (sialic acid binding Ig like lectin 5)
- PLAU (plasminogen activator, urokinase)
- GRAMD1A (GRAM domain containing 1A)
- FFAR2 (free fatty acid receptor 2)
- IL1A (interleukin 1 alpha)
- H4C5 (H4 clustered histone 5)
- DUSP16 (dual specificity phosphatase 16)
- SPART (spartin)
- LAMP3 (lysosome associated membrane protein 3)
- BCL2A1 (BCL2 related protein A1)
- CD22 (CD22 molecule)
- CCL3L3 (C-C motif chemokine ligand 3 like 3)
- ADAM28 (ADAM metallopeptidase domain 28)
- GAPT (GRB2 binding adaptor protein, transmembrane)
- EDN1 (endothelin 1)
- CXCL2 (C-X-C motif chemokine ligand 2)
- RILPL2 (Rab interacting lysosomal protein like 2)
- CD83 (CD83 molecule)
- GBE1 (1,4-alpha-glucan branching enzyme 1)
- SPATA6 (spermatogenesis associated 6)
- H4C16 (H4 histone 16)
- CCL3 (C-C motif chemokine ligand 3)
- ADGRE1 (adhesion G protein-coupled receptor E1)
- L3MBTL4 (L3MBTL histone methyl-lysine binding protein 4)
- PLK2 (polo like kinase 2)
- DAPP1 (dual adaptor of phosphotyrosine and 3-phosphoinositides 1)
- FHDC1 (FH2 domain containing 1)
- MAFG (MAF bZIP transcription factor G)
- AP1S3 (adaptor related protein complex 1 subunit sigma 3)
- ABCA13 (ATP binding cassette subfamily A member 13)
- H4C3 (H4 clustered histone 3)
- LIMS1 (LIM zinc finger domain containing 1)
- PLEKHM3 (pleckstrin homology domain containing M3)
- SYK (spleen associated tyrosine kinase)
- CCRL2 (C-C motif chemokine receptor like 2)
- H4C13 (H4 clustered histone 13)
- IL6 (interleukin 6)
- CXCL1 (C-X-C motif chemokine ligand 1)
- CCL4L1 (C-C motif chemokine ligand 4 like 1)
- GPR15 (G protein-coupled receptor 15)
- TNF (tumor necrosis factor)
- ADORA2A (adenosine A2a receptor)
- OSM (oncostatin M)
- CCL4 (C-C motif chemokine ligand 4)
- IL1R1 (interleukin 1 receptor type 1)
- SCRN1 (secernin 1)
- NFKBIZ (NFKB inhibitor zeta)
- MCTP1 (multiple C2 and transmembrane domain containing 1)
- NCF1 (neutrophil cytosolic factor 1)
- H4C14 (H4 clustered histone 14)
- H4C1 (H4 clustered histone 1)
- H4C12 (H4 clustered histone 12)
- H4C6 (H4 clustered histone 6)
- LY6G6C (lymphocyte antigen 6 family member G6C)
- SLC43A3 (solute carrier family 43 member 3)
- IRAK2 (interleukin 1 receptor associated kinase 2)
- IL12RB2 (interleukin 12 receptor subunit beta 2)
- DMXL2 (Dmx like 2)
- CAMKK2 (calcium/calmodulin dependent protein kinase kinase 2)
- SIGLEC14 (sialic acid binding Ig like lectin 14)
- SGPP2 (sphingosine-1-phosphate phosphatase 2)
- H4C15 (H4 clustered histone 15)
- NCF1B (neutrophil cytosolic factor 1B (pseudogene))
- HLA-DRA (major histocompatibility complex, class II, DR alpha)
- CCL18 (C-C motif chemokine ligand 18)
- KATNBL1 (katanin regulatory subunit B1 like 1)
- NCF1C (neutrophil cytosolic factor 1C (pseudogene))
- CASP5 (caspase 5)

Gene set: PMC4816531-pntd.0004570.s003.xls-LCD Vs LCL DOWN-Unnamed 2
Study: PMC4816531
